negative regulation of transcription from RNA polymerase II promoter (GO:0000122)
Danio rerio, FishEnrichr library GO Biological Process 2018

Set type: genes annotated to a Gene Ontology biological process

Genes (51):
jund, prdm13, smyd2b, nfixa, mier3b, nr0b1, dnajb1b, nr1d1, sox18, prdm1a, nr1d4b, bcl11aa, mier2, sox2, vsx2, prdm14, loxl2b, foxh1, per1b, sox10, bcl11ab, foxo3a, prox2, foxo3b, vrtn,
june, dnajb1a, uri1, rargb, pparg, junba, mier3a, loxl2a, nr1d4a, per1a, hivep1, nfixb, hdac3, impact, junbb, sox17, pcgf1, smyd2a, mbd1b, eaf1, rarga, rnf168, nr0b2a, gatad2ab, nr0b2b,
sox7
